GO term: granulocyte differentiation
Species: Mus musculus
Database: Gene Ontology annotations
Description: The process in which a myeloid precursor cell acquires the specialized features of a granulocyte. Granulocytes are a class of leukocytes characterized by the presence of granules in their cytoplasm. These cells are active in allergic immune reactions such as arthritic inflammation and rashes. This class includes basophils, eosinophils and neutrophils.
Identifier: GO:0030851
Synonyms: granulocyte cell differentiation
Parent terms: is a myeloid leukocyte differentiation
Child terms with annotated genes: basophil differentiation (2); eosinophil differentiation (7); neutrophil differentiation (11)
Aspect: biological process
Evidence codes: IDA direct assay; IEA electronic annotation; IMP mutant phenotype; ISO sequence orthology; ISS sequence or structural similarity; NAS non-traceable author statement

Genes annotated directly (16):
- Nkap (NFKB activating protein): acts upstream of or within, IMP PMID:20610818
- Ap3b1 (adaptor-related protein complex 3, beta 1 subunit): acts upstream of or within, IMP PMID:23748140
- Kdm1a (lysine (K)-specific demethylase 1A): involved in, IMP PMID:17707228
- Spi1 (Spi-1 proto-oncogene): acts upstream of or within, IDA PMID:11980719
- Srp54a (signal recognition particle 54A): involved in, ISS; ISO
- Cebpa (CCAAT/enhancer binding protein alpha): involved in, IDA PMID:11672531; IMP PMID:15589173
- Cebpe (CCAAT/enhancer binding protein epsilon): involved in, IEA; ISO
- Cbfa2t3 (CBFA2/RUNX1 translocation partner 3): acts upstream of or within, ISO
- Cited2 (Cbp/p300-interacting transactivator, with Glu/Asp-rich carboxy-terminal domain, 2): acts upstream of or within, IMP (occurs in liver) PMID:17644732
- Csf3 (colony stimulating factor 3 (granulocyte)): involved in, NAS PMID:15664994
- Clpb (ClpB caseinolytic peptidase B): involved in, ISS; ISO
- Sp3 (trans-acting transcription factor 3): acts upstream of or within, IMP PMID:12676787
- L3mbtl3 (L3MBTL3 histone methyl-lysine binding protein): acts upstream of or within, IMP (occurs in liver) PMID:15889154
- Zfpm1 (zinc finger protein, multitype 1): acts upstream of or within, IMP PMID:20010697
- Bap1 (Brca1 associated protein 1): involved in, IMP PMID:22878500
- Srp54c (signal recognition particle 54C): involved in, ISO

Further genes annotated to more specific terms (17):
- Csf2 (colony stimulating factor 2 (granulocyte-macrophage))
- Dhrs7b (dehydrogenase/reductase 7B)
- Fam3c (FAM3 metabolism regulating signaling molecule C)
- Fasn (fatty acid synthase)
- Fosl2 (fos-like antigen 2)
- Gata1 (GATA binding protein 1)
- Gata2 (GATA binding protein 2)
- Il17c (interleukin 17C)
- Il25 (interleukin 25)
- Il5 (interleukin 5)
- Il5ra (interleukin 5 receptor, alpha)
- Jagn1 (jagunal vesicle mediated transporter 1)
- Lbr (lamin B receptor)
- Lef1 (lymphoid enhancer binding factor 1)
- Lyn (Lyn proto-oncogene, Src family tyrosine kinase)
- Stat5a (signal transducer and activator of transcription 5A)
- Tal1 (T cell acute lymphocytic leukemia 1)
